Organism: Homo sapiens
Source: Harmonizome dataset MotifMap Predicted Transcription Factor Targets (part 1 of 2)
Set type: transcription factor
Association: target gene-transcription factor associations predicted using known transcription factor binding site motifs
Measurement: association by computational motif search

Genes (5606):
A3GALT2, A4GALT, AA06, AAAS, AACS, AADACL3, AAMDC, AANAT, AARS1, AARS2, AARSD1, ABAT, ABCA1, ABCA2, ABCA4, ABCA7, ABCB5, ABCB6, ABCB9, ABCC11, ABCC12, ABCC4, ABCC6, ABCC8, ABCD2,
ABCD4, ABCF2, ABCG1, ABCG2, ABHD12, ABHD13, ABHD14B, ABHD16A, ABHD2, ABHD3, ABI3, ABL1, ABLIM2, ABLIM3, ABR, ABRA, ABT1, ABTB1, ABTB2, ABTB3, ACAA1, ACACA, ACAD10, ACAD8, ACAD9,
ACADL, ACADSB, ACAP2, ACCS, ACE, ACIN1, ACMSD, ACOD1, ACOT7, ACOX2, ACOXL, ACP5, ACR, ACRBP, ACSBG1, ACSF2, ACSL4, ACSL5, ACSL6, ACTB, ACTL6A, ACTL6B, ACTL9, ACTN1, ACTN1-DT,
ACTN3, ACTR1B, ACTR3, ACVR1C, ACVRL1, ACY1, ADA2, ADAM11, ADAM12, ADAM19, ADAM29, ADAM33, ADAM8, ADAMDEC1, ADAMTS10, ADAMTS12, ADAMTS13, ADAMTS14, ADAMTS17, ADAMTS18, ADAMTS2, ADAMTS7, ADAMTSL1, ADAMTSL2, ADAMTSL3,
ADAR, ADARB2, ADCK2, ADCY10, ADCY4, ADCY5, ADCY8, ADD2, ADGB, ADGRB2, ADGRD2, ADGRF1, ADGRF2P, ADGRF5, ADGRG1, ADGRG3, ADGRG6, ADGRL2, ADIG, ADM, ADORA2A, ADPRS, ADRA1A, ADRA1D, ADSS1,
ADSS2, AEBP1, AFAP1L1, AFAP1L2, AFF2, AFF3, AFG1L, AFG2B, AFG3L1P, AGAP2, AGAP3, AGBL4, AGMO, AGO1, AGPAT1, AGPAT2, AGPAT4, AGPAT5, AGRP, AGTR1, AGTR2, AGXT, AHCY, AHCYL1, AHDC1,
AHNAK, AHR, AHRR, AIFM3, AIPL1, AIRE, AKAP1, AKAP11, AKAP12, AKAP4, AKAP5, AKAP8L, AKIP1, AKNAD1, AKR1B1, AKR7A2, AKT3, AKTIP, ALAS1, ALCAM, ALDH16A1, ALDH1L1, ALDH3B1, ALDH3B2, ALDH9A1,
ALDOC, ALG11, ALKAL2, ALKBH2, ALKBH6, ALLC, ALOX12, ALOX5AP, ALOXE3, ALPK2, ALPK3, ALPL, ALX1, ALX3, ALYREF, AMBP, AMD1, AMDHD2, AMER3, AMH, AMOTL2, AMPD1, AMPD2, AMPD3, AMY2A,
ANAPC1, ANAPC15, ANAPC5, ANG, ANGEL1, ANGPTL8, ANK1, ANK2, ANK3, ANKAR, ANKFY1, ANKHD1, ANKK1, ANKLE2, ANKRD13B, ANKRD24, ANKRD34C, ANKRD37, ANKRD39, ANKRD40CL, ANKRD44, ANKRD46, ANKRD49, ANKRD52, ANKRD53,
ANKRD6, ANKRD9, ANKS3, ANO1, ANO10, ANO2, ANO3, ANO4, ANP32A, ANTKMT, ANXA11, ANXA2, ANXA2P1, ANXA8, AOAH-IT1, AP1G2, AP1M2, AP1S3, AP2A2, AP2B1, AP2M1, AP3B2, AP3M2, AP3S2, AP5M1,
AP5S1, APBA2, APBA3, APBB1, APBB1IP, APC, APC2, APCDD1L, APCDD1L-DT, APH1A, APLP2, APMAP, APOA1, APOC3, APOF, APOLD1, APOO, APRG1, AQP1, AQP6, AR, ARAP1, ARAP3, ARB2A, ARF5,
ARFGAP1, ARFGAP3, ARFRP1, ARGLU1-DT, ARHGAP1, ARHGAP12, ARHGAP15, ARHGAP18, ARHGAP26-AS1, ARHGAP27, ARHGAP32, ARHGAP33, ARHGAP4, ARHGAP42, ARHGAP45, ARHGAP9, ARHGDIA, ARHGDIB, ARHGDIG, ARHGEF1, ARHGEF10L, ARHGEF11, ARHGEF16, ARHGEF2, ARHGEF3,
ARHGEF38, ARHGEF4, ARHGEF40, ARHGEF9, ARID1A, ARID1B, ARID2, ARID3A, ARID3B, ARID4B, ARID5A, ARID5B, ARK2C, ARL10, ARL14EP, ARL14EPL, ARL4D, ARL6IP5, ARL6IP6, ARMC5, ARMH3, ARPIN-AP3S2, ARR3, ARRB1, ARRB2,
ARRDC1, ARRDC2, ARRDC3-AS1, ARRDC4, ARSB, ARSG, ART3, ART4, ARTN, ASB12, ASB9, ASCC2, ASF1B, ASGR2, ASIC1, ASIC2, ASIC3, ASIC4, ASPHD2, ASPM, ASPNAT, ASPSCR1, ASRGL1, ASTN1, ATAT1,
ATCAY, ATF3, ATF4, ATF6, ATF6B, ATF7, ATG4C, ATG7, ATG9B, ATN1, ATOSB, ATP10B, ATP13A2, ATP13A4, ATP1A1, ATP1A2, ATP1B1, ATP2A1, ATP2A2, ATP2A3, ATP2B2, ATP2B3, ATP4B, ATP5F1C, ATP5MC1,
ATP5ME, ATP5MK, ATP6V0A1, ATP6V0D1, ATP6V1C2, ATP7A, ATP7B, ATP8B2, ATP8B5P, ATRIP, ATXN1, ATXN1L, ATXN2, ATXN7, ATXN7L1, ATXN7L2, AUH, AUTS2, AVIL, AVP, AVPR1A, AXIN1, AXIN2, B3GALNT2, B3GALT5,
B3GAT1-DT, B3GAT3, B3GNT3, B3GNT5, B3GNT8, B3GNT9, B4GALNT1, B4GALNT3, B4GALT3, B9D1, BAALC, BAG6, BAHCC1, BAHD1, BAIAP3, BANF2, BANP, BAP1, BARX1, BATF3, BBS2, BBX, BCAN, BCAR3, BCAS1,
BCAT2, BCCIP, BCHE, BCKDHB, BCL11B, BCL2, BCL2L11, BCL6, BCL6B, BCL9, BCORL1, BCR, BDKRB2, BEAN1, BECN1, BEGAIN, BEND5, BEND6, BEND7, BEST1, BEST2, BEST3, BEX3, BFSP1, BFSP2,
BHLHE23, BHMT2, BICD1, BICD2, BICDL1, BICDL2, BICRA, BICRAL, BIN1, BKGD, BLK, BMAL1, BMAL2, BMP1, BMP10, BMP5, BMP6, BMP7, BMP8A, BMP8B, BNC2, BNIP1, BNIP3L, BOC, BOK,
BOLA3, BOP1, BORA, BPI, BPIFA1, BPIFB3, BRAT1, BRD3, BRD4, BRD7, BRD9, BRME1, BRMS1L, BROX, BRPF3, BRSK1, BRSK2, BRWD3, BSDC1, BSN, BST2, BSX, BTAF1, BTBD17, BTBD19,
BTBD3, BTF3L4, BTG4, BTNL2, BTNL9, BTRC, BYSL, C10orf105, C10orf62, C10orf90, C11orf24, C11orf42, C11orf58, C11orf65, C11orf86, C12orf71, C14orf119, C14orf132, C14orf180, C14orf93, C15orf32, C16orf54, C16orf78, C16orf86, C16orf89,
C16orf96, C18orf54, C19orf38, C1orf122, C1orf167, C1orf210, C1orf216, C1orf226, C1orf74, C1orf94, C1QL4, C1QTNF1, C1QTNF12, C1QTNF7, C1R, C20orf203, C20orf96, C22orf15, C22orf39, C2CD2L, C2CD4A, C2orf68, C2orf72, C3orf36, C3orf49,
C4A, C4B_2, C5orf24, C5orf58, C5orf63, C9orf163, C9orf78, CA10, CA12, CA14, CA5BP1, CA8, CABIN1, CABP4, CACNA1B, CACNA1C, CACNA1C-AS1, CACNA1C-IT3, CACNA1D, CACNA1G, CACNA1I, CACNA2D2, CACNA2D3, CACNA2D3-AS1, CACNA2D4,
CACNB1, CACNB3, CACNB4, CACNG1, CACNG5, CACTIN, CAD, CADM1, CADM2-AS2, CADM3, CADPS2, CALCB, CALCOCO2, CALD1, CALHM2, CALHM4, CALM1, CALU, CAMK1D, CAMK2A, CAMK2G, CAMKK1, CAMKMT, CAMKV, CAMP,
CAMSAP3, CAMTA1, CAMTA2, CAND2, CAPG, CAPN11, CAPN13, CAPN14, CAPN2, CAPN5, CAPN7, CAPN8, CAPNS1, CAPS, CAPSL, CAPZA1, CAPZA2, CARD10, CARD14, CARD6, CARD9, CARINH, CARMIL1, CARMIL3, CARMN,
CARNS1, CARS1, CARTPT, CASKIN2, CASP8, CASQ1, CAST, CASTOR1, CASTOR2, CASZ1, CATSPER1, CATSPER3, CAV1, CAV2, CAV3, CBFA2T2, CBFA2T3, CBFB, CBLL1, CBLN1, CBLN2, CBLN4, CBR1, CBX3, CBX6,
CC2D1A, CCDC116, CCDC12, CCDC120, CCDC13, CCDC146, CCDC149, CCDC154, CCDC157, CCDC159, CCDC160, CCDC162P, CCDC166, CCDC167, CCDC170, CCDC177, CCDC178, CCDC200, CCDC22, CCDC24, CCDC25, CCDC27, CCDC32, CCDC33, CCDC40,
CCDC51, CCDC6, CCDC63, CCDC74B, CCDC80, CCDC85A, CCDC88B, CCIN, CCK, CCKBR, CCL1, CCL13, CCL17, CCL19, CCL2, CCL24, CCL3, CCL3L1, CCL3L3, CCL4L2, CCL7, CCL8, CCN4, CCNF, CCNQ,
CCNY, CCNYL1, CCP110, CCR1, CCR9, CCT2, CCT6A2P, CD101, CD151, CD177, CD180, CD244, CD247, CD27, CD34, CD37, CD4, CD44, CD5, CD53, CD6, CD63, CD68, CD69, CD7,
CD72, CDA, CDAN1, CDC14B, CDC20B, CDC23, CDC25B, CDC26, CDC42, CDC42BPB, CDC42BPG, CDC42EP2, CDC7, CDC73, CDCA2, CDCA3, CDCA5, CDH15, CDH23, CDH24, CDH4, CDH5, CDH8, CDHR1, CDHR3,
CDHR5, CDIN1, CDK15, CDK18, CDK2AP2, CDK5, CDK5RAP2, CDKL3, CDKN1B, CDKN2B-AS1, CDON, CDRT7, CDS2, CDV3, CEACAM1, CEACAM16, CECR2, CECR3, CELA1, CELA2A, CELA2B, CELF2, CELF4, CELF5, CELF6,
CELSR1, CELSR3, CEND1, CENPE, CENPI, CENPM, CENPP, CENPT, CEP128, CEP152, CEP164, CEP250, CEP41, CEP57L1, CEP85, CEP85L, CEP89, CERCAM, CERS4, CERS6, CERT1, CES1P1, CES4A, CES5A, CETP,
CFAP100, CFAP126, CFAP141, CFAP157, CFAP276, CFAP299, CFAP410, CFAP65, CFAP68, CFAP70, CFAP74, CFAP77, CFAP92, CFAP95, CFB, CFLAR, CGA, CHAC2, CHAT, CHCHD3, CHD1L, CHD3, CHERP, CHGA, CHI3L1,
CHKA, CHKB, CHLSN, CHMP4B, CHMP5, CHMP7, CHN1, CHN2, CHPF, CHRDL2, CHRM4, CHRNA4, CHRNB2, CHST14, CHST6, CHST8, CHSY1, CHSY3, CHUK, CIAO1, CIAO3, CIC, CIDEA, CIMAP1A, CIMAP1C,
CIMAP2, CIMIP2B, CIMIP5, CISH, CITED4, CIZ1, CKAP2, CKAP2L, CKB, CLASP1, CLASP2, CLCN7, CLCNKA, CLCNKB, CLDN15, CLDN4, CLDN5, CLDND1, CLEC11A, CLEC16A, CLEC1B, CLEC2L, CLEC3A, CLEC3B, CLEC7A,
CLGN, CLIC3, CLIC4, CLIC5, CLIC6, CLIP2, CLK3, CLN3, CLN6, CLPB, CLPTM1, CLRN1, CLTCL1, CLU, CLXN, CMAS, CMTM2, CNGA2, CNGB1, CNIH2, CNIH3, CNKSR1, CNN2, CNNM4, CNOT1,
CNOT12, CNOT3, CNOT4, CNOT6L, CNPY2, CNRIP1, CNTNAP2, CNTNAP3, CNTRL, COA1, COA3, COA8, COBLL1, COCH, COL11A2, COL12A1, COL15A1, COL18A1-AS2, COL19A1, COL21A1, COL22A1, COL23A1, COL24A1, COL28A1, COL4A4,
COL4A5, COL4A6, COL6A1, COL6A3, COL9A2, COL9A3, COLEC10, COLGALT1, COLGALT2, COMMD10, COMT, COPB2, COPG2, COPS5, COPS6, COPZ2, COQ8A, COQ8B, CORIN, CORO1A, CORO1B, CORO1C, CORO2B, CORO7-PAM16, CORT,
COX14, COX20, COX4I1, COX5B, COX7B2, CP, CPA2, CPA3, CPA4, CPA5, CPD, CPED1, CPLANE2, CPLX2, CPNE2, CPNE5, CPNE6, CPOX, CPQ, CPS1, CPSF6, CPT1C, CR1L, CR2, CRABP1,
CRACD, CRB1, CRB2, CREB1, CREB3L2, CREB5, CRIP2, CRIPTO, CRISPLD2, CRK, CRKL, CRLF1, CRLS1, CRNDE, CROCC, CRY2, CRYAA, CRYBA2, CRYBB2, CRYBG2, CRYGN, CRYL1, CRYZL1, CSF1, CSF1R,
CSF2, CSGALNACT1, CSHL1, CSK, CSMD2, CSN1S2AP, CSNK1G3, CSPG4, CSPP1, CSRP1, CSTF3-DT, CTAGE1, CTBP1, CTCF, CTCFL, CTDSP1, CTDSPL, CTDSPL2, CTH, CTIF, CTNNA1, CTNNBL1, CTNND1, CTNS, CTPS1,
CTRB2, CTSF, CTSK, CTSW, CTSZ, CTTNBP2, CUBN, CUL2, CUL7, CUL9, CUX2, CWC25, CX3CL1, CXCL12, CXCL3, CXCR2, CXCR3, CXCR5, CXXC1, CXXC5, CYB561A3, CYBC1, CYBRD1, CYC1, CYFIP1,
CYFIP2, CYLD, CYP11A1, CYP17A1, CYP21A2, CYP26B1, CYP26C1, CYP27A1, CYP27B1, CYP2A13, CYP2A7, CYP2E1, CYP39A1, CYP4A22, CYP4F2, CYP4F22, CYP4F24P, CYP4F3, CYSLTR2, CYTH4, DAAM2, DAB2IP, DACH2, DAG1, DAGLA,
DAOA-AS1, DAPK1, DAPK2, DAPL1, DAPP1, DAXX, DAZAP2, DBH, DBH-AS1, DBN1, DBNDD2, DBNL, DBT, DBX1, DCAF4L1, DCAKD, DCDC1, DCDC2B, DCHS2, DCK, DCP1B, DCSTAMP, DCTN1, DCTN1-AS1, DCTN6,
DDA1, DDC, DDI2, DDOST, DDR1, DDRGK1, DDX1, DDX12P, DDX17, DDX19B, DDX24, DDX31, DDX4, DDX41, DDX43, DDX47, DDX50, DDX52, DDX55, DEDD, DEDD2, DEF6, DEFB103A, DEFB106A, DEFB118,
DEFB119, DEFB126, DEFB132, DEFB136, DEGS2, DENND1A, DENND1C, DENND2A, DENND2B, DENND2C, DENND4C, DENND5A, DENND5B, DEPDC1B, DEPDC5, DES, DEXI, DGAT1, DGAT2, DGCR2, DGCR6L, DGKA, DGKE, DGKG, DGKZ,
DHRS12, DHRS3, DHRS9, DHX15, DHX30, DHX34, DICER1, DIP2A, DIP2C, DIPK1C, DIS3, DIS3L2, DISP2, DISP3, DIXDC1, DLC1, DLEC1, DLG4, DLG5, DLGAP4, DLK1, DLL1, DLX3, DLX5, DMAC2,
DMBT1, DMGDH, DMKN, DMRT2, DMRTC1, DMTN, DMWD, DMXL2, DNAAF3, DNAAF6, DNAAF9, DNAH1, DNAH17, DNAH2, DNAH9, DNAI1, DNAJA4, DNAJC13, DNAJC18, DNAJC2, DNAJC30, DNAJC5G, DNAJC7, DNAJC9-AS1, DNAL4,
DNASE1, DNHD1, DNLZ, DNM1, DNM2, DNMT3L, DNTT, DOC2GP, DOCK1, DOCK10, DOCK2, DOCK5, DOCK6, DOHH, DOK1, DOK2, DOK3, DOK6, DOK7, DOP1B, DOT1L, DPCD, DPEP1, DPEP2, DPEP3,
DPF3, DPH6, DPP10, DPT, DPY19L1, DPY19L2, DPYD, DPYSL4, DRAP1, DRC4, DRC9, DRD1, DRD2, DSCR9, DSG1, DST, DTNA, DTNB, DTX1, DTX2, DUOX1, DUOXA2, DUS1L, DUS3L, DUS4L,
DUSP11, DUSP13B, DUSP14, DUSP15, DUSP18, DUSP5, DUSP7, DUSP9, DUT, DVL1, DVL3, DYDC1, DYNAP, DYNC1H1, DYNC1I2, DYNC2I1, DYNC2I2, DYNLRB1, DYNLRB2, DYRK1B, DYSF, DZIP1L, E2F1, E2F4, EBP,
ECH1, ECHDC2, ECI2, ECM2, ECRG4, ECSCR, EDA2R, EDDM3B, EDEM3, EDF1, EDN3, EDNRA, EEF1D, EEF1DP3, EEF2K, EEPD1, EFCAB12, EFCAB5, EFEMP2, EFHB, EFHD1, EFL1, EFNA1, EFNA3, EFNA4,
EFNA5, EFNB1, EFR3B, EGFEM1P, EGFL7, EGFR, EGR4, EHBP1, EHD3, EHF, EHMT2, EIF2A, EIF2AK1, EIF2AK2, EIF2B3, EIF3H, EIF4ENIF1, EIF4H, ELAC1, ELAPOR1, ELAPOR2, ELAVL1, ELAVL2, ELAVL4, ELF5,
ELL, ELMO1, ELMO2, ELMO3, ELOB, ELOVL3, ELOVL6, ELP1, ELP4, EMC3, EMD, EMID1, EMILIN1, EMILIN3, EML1, EML2, EML3, EML6, EMP1, EMP3, EMX2, EN2, ENHO, ENKD1, ENO2,
ENO3, ENOX1, ENPP2, ENTPD2, ENTPD3, ENTPD6, ENTREP1, ENTREP3, EOLA2, EPAS1, EPB41, EPB41L1, EPB41L3, EPB41L4A, EPG5, EPHA1, EPHA1-AS1, EPHA10, EPHA2, EPHA5, EPHA7, EPHB1, EPHB2, EPHB4, EPHB6,
EPN3, EPPIN, EPRS1, EPS8L2, EPX, ERAS, ERBB3, ERBIN, ERCC2, ERFE, ERG, ERGIC1, ERMAP, ERO1B, ERP27, ESPN, ESPNL, ESR1, ESR2, ESRP1, ESRRA, ESRRB, ETFA, ETFB, ETHE1,
ETNK2, ETV1, ETV3L, EVC2, EVI5L, EVX1, EWSR1, EXD3, EXOC4, EXOC6B, EXOC7, EXOSC5, EXOSC7, EYA4, EZH1, F11, F2, F5, F9, FA2H, FABP1, FABP9, FADS1, FADS6, FAM107B,
FAM110D, FAM114A1, FAM114A2, FAM117A, FAM120A2P, FAM120B, FAM131A, FAM131B, FAM135A, FAM135B, FAM13A, FAM149A, FAM151A, FAM163A, FAM163B, FAM168A, FAM170A, FAM171A1, FAM171B, FAM178B, FAM180B, FAM184B, FAM187B, FAM193A, FAM193B,
FAM194C, FAM20B, FAM241A, FAM241B, FAM24A, FAM24B, FAM25A, FAM43B, FAM50A, FAM53B, FAM78B, FAM89A, FAM91A1, FANCC, FANCE, FANCL, FAR2, FARP2, FARSB, FASLG, FASN, FAT1, FATE1, FBF1, FBLIM1,
FBLN2, FBXL17, FBXL22, FBXL4, FBXO15, FBXO44, FBXW10B, FBXW11, FBXW12, FBXW4, FCER2, FCGR2B, FCGR2C, FCGRT, FCHSD2, FCRL1, FCRLB, FDX1, FECH, FER, FER1L4, FEZ1, FFAR1, FFAR3, FGD1,
FGD2, FGD3, FGF17, FGFR1, FGFRL1, FGL1, FGR, FHAD1, FHDC1, FHIP1A, FHIP1B, FHIP2B, FHIT, FHL5, FHOD3, FIBCD1, FICD, FIGLA, FIGNL2, FJX1, FKBP10, FKBP11, FKBP15, FKBP1A, FKBP1A-SDCBP2,
FKBP9, FLJ16124, FLJ21408, FLJ23867, FLJ31662, FLJ37035, FLJ41941, FLJ42627, FLJ45513, FLNB, FLRT2, FLT3LG, FLT4, FLYWCH1, FLYWCH2, FMNL1, FMO1, FN1, FNBP1, FNDC1, FNDC5, FNDC8, FNDC9, FOSL2, FOXA3,
FOXD4L1, FOXD4L3, FOXH1, FOXL1, FOXN1, FOXN2, FOXN3-AS1, FOXN4, FOXO3, FOXP1, FOXP2, FOXP3, FOXR2, FREY1, FRMD3, FRMD4A, FRMD6, FRMD6-AS2, FRMD8, FRMPD1, FRRS1, FRS3, FSCN2, FSCN3, FSD1,
FSTL1, FSTL4, FTCD, FTCDNL1, FURIN, FUT9, FUZ, FXR2, FXYD1, FXYD2, FXYD4, FXYD5, FXYD6, FXYD7, FYB2, FYN, FZD1, FZD6, FZD8, GAB4, GABARAP, GABPB2, GABRA2, GABRB3, GABRE,
GABRG2, GADD45G, GADD45GIP1, GAK, GAL3ST1, GALC, GALE, GALK1, GALNT11, GALNT12, GALNT14, GALNT15, GALNT18, GALNT3, GALNT6, GALR1, GALR3, GALT, GAN, GAP43, GAPT, GARIN4, GARIN5A, GARNL3, GAS2L3,
GASK1A, GATA1, GATA3-AS1, GATA4, GATAD1, GATAD2A, GATD1, GBA1LP, GBA2, GBA3, GBE1, GBGT1, GBP1P1, GBP5, GCC2, GCLC, GCNT2, GCNT3, GCOM1, GCSAML, GDF11, GDPD2, GDPD4, GEMIN7, GEMIN8,
GEN1, GET1, GFAP, GFI1, GFI1B, GFOD2, GFRA2, GFRA4, GFUS, GGA1, GGN, GGT1, GGT7, GH1, GHDC, GHITM, GHSR, GID4, GINM1, GINS1, GINS2, GINS3, GJA1, GJA4, GJB2,
GJB3, GJB4, GK, GLB1L, GLB1L2, GLB1L3, GLDC, GLDN, GLI1, GLI2, GLIPR1, GLIS2, GLIS3, GLP1R, GLRX5, GLS, GLT6D1, GLT8D1, GLYCTK, GMCL1, GMPR2, GNAI2, GNAO1-AS1, GNAS, GNAT1,
GNAZ, GNB1L, GNB2, GNB5, GNG10, GNG13, GNG2, GNGT2, GNPTAB, GNRH2, GOLGA1, GOLGA2, GOLGA3, GOLGA4, GOLGA5, GOLGA7B, GOLIM4, GON4L, GON7, GORAB, GOT1, GP9, GPAM, GPAT3, GPATCH3,
GPC2, GPC6, GPHB5, GPHRA, GPI, GPM6A, GPR142, GPR150, GPR152, GPR153, GPR155, GPR161, GPR173, GPR174, GPR176, GPR179, GPR18, GPR183, GPR20, GPR25, GPR34, GPR37, GPR78, GPR82, GPR84,
GPRASP3, GPRC5C, GPRC6A, GPRIN2, GPSM1, GPT, GPX2, GPX3, GRAMD1A, GRAMD1B, GRAMD1C, GRAMD2B, GRAMD4, GRAP2, GRAPL, GRASLND, GRB7, GREB1, GREP1, GRHL3, GRHPR, GRIA4, GRID1-AS1, GRID2, GRID2IP,
GRIK1, GRIK1-AS1, GRIK2, GRIK5, GRIN3B, GRIP1, GRIP2, GRK1, GRK2, GRK6, GRM2, GRM4, GRM7, GRM8, GRN, GRTP1, GRXCR2, GSAP, GSC2, GSDMA, GSDMB, GSDMC, GSE1, GSG1L, GSK3B,
GSN, GSPT2, GSTM2, GSTM3, GSTM4, GSTO2, GSTP1, GSTT4, GSTZ1, GTF2A1, GTF2F1, GTF3C3, GTF3C6, GTSE1-DT, GUCA1B, GUCA1C, GUCA2A, GUCA2B, GUCY1B1, GUCY2EP, GULP1, GUSB, GYPC, H1-0, H1-7,
H1-8, H1-9P, H19, H2AC19, H2BC10, H2BW4P, H3-4, H4C16, H6PD, HAAO, HACL2, HAND1, HAO2, HAPLN4, HAUS7, HBA1, HBBP1, HBEGF, HBM, HBP1, HBZ, HCAR2, HCCAT5, HCG4B, HCLS1,
HCN2, HCN4, HCRTR1, HDAC5, HDAC6, HDAC7, HDAC8, HDC, HDLBP, HEATR3, HEBP1, HELB, HELZ, HEPACAM, HERC1, HERC2P9, HES5, HES6, HESX1, HEXB, HEXIM1, HGFAC, HHATL, HHEX, HHLA2,
HIBCH, HIC2, HIF3A, HINFP, HIP1, HIP1R, HIVEP3, HJV, HK1, HKDC1, HLA-A, HLA-B, HLA-DMB, HLA-L, HLCS, HLF, HM13, HM13-AS1, HMBS, HMCN1, HMGA1, HMGA2, HMGCS2, HMGXB4, HMMR,
HMX1, HMX2, HNRNPC, HNRNPH2, HNRNPK, HNRNPL, HNRNPUL2, HOATZ, HOGA1, HOMER2, HOMER3, HOOK1, HOXA-AS3, HOXA11, HOXA7, HOXB2, HOXC12, HOXC4, HOXC5, HOXC6, HOXD-AS2, HOXD11, HOXD4, HPCAL1, HPS1,
HPS4, HPS5, HRCT1, HRG, HRH3, HRK, HS1BP3, HS3ST2, HS6ST1, HS6ST2-AS1, HSBP1, HSD11B1, HSD11B2, HSD17B14, HSD17B2, HSD3B7, HSD52, HSF1, HSP90AB1, HSPA1B, HSPA9, HSPB3, HSPB7, HSPG2, HTR1A,
HTR1B, HTR3B, HTR5A, HTR7, HUWE1, HYAL1, HYAL2, HYDIN, HYLS1, HYOU1, HYPK, IBTK, ICA1, ICOS, ICOSLG, ID3, IDH1-AS1, IDH3G, IER2, IFI16, IFI27L2, IFI35, IFITM3, IFNA21, IFNAR2,
IFNE, IFNG, IFNL3, IFNL4, IFRD1, IFT122, IFT27, IFT38, IFT54, IFT74, IGBP1P1, IGF2BP1, IGF2BP3, IGFBP5, IGFBP6, IGHE, IGHMBP2, IGLL5, IGSF1, IGSF21, IGSF6, IGSF9, IK, IKZF1, IKZF4,
IL10, IL10RA, IL11RA, IL12RB1, IL13RA2, IL15RA, IL16, IL17A, IL17B, IL17C, IL17F, IL17RB, IL17RC, IL18BP, IL1R1, IL1RAPL2, IL20RA, IL20RB, IL21, IL21R-AS1, IL24, IL26, IL3, IL34, IL36G,
IL36RN, IL37, IL38, IL40, IL4R, IL5RA, IL6R, ILF3, IMPDH1, IMPDH2, INCA1, INF2, ING2, INHBE, INKA2, INMT, INMT-MINDY4, INPP1, INPP5D, INPP5F, INPP5J, INPPL1, INS, INSIG2, INSL3,
INSL5, INSYN1, INTS1, INTS13, INTS14, INTS3, INTS9, IPO11, IPO13, IQCF1, IQCF4P, IQCF5, IQCF6, IQCK, IQGAP1, IQGAP3, IQSEC2, IQSEC3, IRAG1-AS1, IREB2, IRF1, IRF2BP1, IRF4, IRF5, IRF8,
IRX6, ISG20, ISM1, ISM2, ISX, ITFG1, ITGA10, ITGA2B, ITGA3, ITGA6, ITGAD, ITGAX, ITGB3, ITGB3BP, ITGB5, ITGB7, ITGB8, ITIH3, ITPA, ITPKA, ITPR2, ITSN1, ITSN2, IVL, IWS1,
IZUMO4, JAG1, JAG2, JAK3, JAKMIP1, JAKMIP2-AS1, JAKMIP3, JAM2, JAML, JARID2, JCAD, JCHAIN, JHY, JKAMP, JPH2, JPH3, JPH4, JPT1, JRKL, JRKL-AS1, JUP, KALRN, KANK1, KANSL3, KARS1,
KASH5, KAT2B, KAT5, KAT7, KATNA1, KATNAL1, KATNB1, KATNIP, KAZN, KCNA5, KCNA7, KCNAB1, KCNAB2, KCNAB3, KCNB2, KCNC1, KCND2, KCNG4, KCNH2, KCNH3, KCNH6, KCNJ1, KCNJ12, KCNJ14, KCNJ15,
KCNJ4, KCNJ5, KCNK15, KCNK16, KCNK9, KCNMA1, KCNMB1, KCNMB2, KCNQ1, KCNQ1DN, KCNQ3, KCNQ4, KCNS2, KCNS3, KCNT2, KCP, KCTD12, KCTD15, KCTD2, KCTD21, KCTD5, KCTD7, KCTD8, KDM2A, KDM2B,
KDM5A, KDM5B, KDM5C, KDM6B, KDR, KERA, KGD4, KHDRBS1, KHDRBS3, KHSRP, KIAA0087, KIAA0319L, KIAA0586, KIAA0753, KIAA0894, KIAA0930, KIAA1217, KIAA1328, KIAA1656, KIAA1671, KIDINS220, KIF16B, KIF17, KIF19, KIF1A,
KIF21B, KIF22, KIF27, KIF2B, KIF5C, KIF6, KIF7, KIF9, KIFC1, KIFC3, KIRREL1, KIRREL3, KIRREL3-AS2, KIRREL3-AS3, KISS1, KIT, KLC1, KLF13, KLF15, KLF6, KLHDC1, KLHDC10, KLHDC7A, KLHDC8B, KLHL20,
KLHL22, KLHL29, KLHL3, KLHL31, KLHL41, KLHL42, KLHL6, KLK1, KLK15, KLK8, KLK9, KLKB1, KLRG2, KMT2A, KMT2B, KMT5A, KNCN, KNDC1, KNTC1, KPNA5, KPTN, KRABD3, KRR1, KRT13, KRT15,
KRT16P3, KRT19, KRT19P2, KRT23, KRT31, KRT34, KRT35, KRT36, KRT38, KRT73, KRT74, KRT75, KRT77, KRT78, KRT83, KRT84, KRT85, KRT86, KRT8P41, KRTAP1-4, KRTAP10-11, KRTAP10-5, KRTAP10-8, KRTAP11-1, KRTAP12-3,
KRTAP13-4, KRTAP19-8, KRTAP23-1, KRTAP29-1, KRTAP4-12, KRTAP4-2, KRTAP9-1, KRTAP9-6, KRTAP9-7, KRTAP9-9, KSR1, KTN1-AS1, KU-MEL-3, KXD1, KY, KYAT1, L1CAM, L3MBTL1, LAD1, LAG3, LAMA1, LAMA4, LAMB1, LAMB2, LAMB3,
LAMB4, LAMC3, LAMP2, LAMTOR5-AS1, LAPTM4A, LAPTM5, LARGE1, LARP1, LARP6, LASP1NB, LAT, LAT2, LATS1, LAX1, LBX2, LBX2-AS1, LCE1C, LCE3A, LCE3D, LCK, LCMT2, LCN12, LCN2, LCN6, LCN8,
LCN9, LCOR, LCP2, LDB3, LDHA, LDLR, LDLRAD1, LDLRAD2, LDLRAD3, LDLRAD4, LDLRAP1, LECT2, LEMD2, LENG1, LENG8, LFNG, LGALS3BP, LGI4, LGR5, LGR6, LHB, LHFPL2, LHFPL3-AS1, LHPP, LHX8,
LHX9, LIG1, LIG3, LIMCH1, LIMK1, LIMS2, LIMS3-LOC440895, LIN52, LINC-ROR, LINC00092, LINC00184, LINC00303, LINC00307, LINC00309, LINC00310, LINC00339, LINC00460, LINC00466, LINC00469, LINC00486, LINC00507, LINC00518, LINC00523, LINC00544, LINC00582,
LINC00598, LINC00602, LINC00606, LINC00609, LINC00624, LINC00628, LINC00640, LINC00642, LINC00667, LINC00668, LINC00671, LINC00696, LINC00853, LINC00856, LINC00857, LINC00896, LINC00898, LINC00900, LINC00926, LINC00942, LINC00954, LINC01565, LINC01599, LINC02694, LINC02716,
LINC02873, LINC02898, LINC02903, LINC02908, LINC02912, LINC02914, LINC03040, LINGO4, LIPE, LIPE-AS1, LIPG, LIPM, LITAF, LIX1, LLGL1, LLGL2, LMAN2, LMBR1L, LMF1, LMF2, LMO1, LMO2, LMOD2, LMX1A, LMX1B,
LNX1, LNX2, LOC100128239, LOC100129083, LOC100129316, LOC100129345, LOC100129534, LOC100129617, LOC100130264, LOC100130451, LOC100130691, LOC100130744, LOC100131626, LOC100131635, LOC100131691, LOC100132111, LOC100134368, LOC100240734, LOC100240735, LOC100289092, LOC100422737, LOC100505622, LOC100505666, LOC100505782, LOC100505835,
LOC100506100, LOC100506172, LOC100506178, LOC100506207, LOC100506314, LOC100506403, LOC100506422, LOC100506469, LOC100506713, LOC100506801, LOC100506804, LOC100507334, LOC100507384, LOC100507557, LOC100507564, LOC100507634, LOC100533997, LOC100630918, LOC100631378, LOC100652824, LOC100996669, LOC101054525, LOC148696, LOC149950, LOC151475,
LOC151484, LOC157273, LOC200726, LOC221122, LOC253044, LOC256880, LOC284009, LOC284395, LOC284788, LOC284865, LOC286190, LOC286370, LOC339166, LOC339807, LOC340357, LOC341056, LOC388849, LOC388942, LOC389765, LOC389895, LOC399815, LOC400927, LOC401296, LOC401557, LOC440040,
LOC441204, LOC541472, LOC554206, LOC613038, LOC642366, LOC643355, LOC644215, LOC646938, LOC652276, LOC728024, LOC728637, LOC728730, LOC728743, LOC728989, LOC729506, LOC729987, LOC90834, LOC91450, LONP2, LORICRIN, LOXHD1, LOXL2, LPAR6, LPCAT4, LPO,
LRBA, LRFN1, LRFN3, LRFN4, LRGUK, LRIF1, LRP1, LRP11, LRP2BP, LRP3, LRP4, LRP4-AS1, LRP6, LRP8, LRPPRC, LRRC1, LRRC10, LRRC18, LRRC23, LRRC3, LRRC34, LRRC38, LRRC47, LRRC49, LRRC61,
LRRC63, LRRC7, LRRC72, LRRCC1, LRRFIP1, LRRK1, LRRN4, LRRTM1, LRSAM1, LRTM1, LSM1, LSM12, LSM14B, LSM6, LSMEM2, LSP1, LST1, LTA4H, LTB, LTBP3, LTBP4, LTBR, LTC4S, LTK, LUC7L,
LUZP2, LY6G6D, LY86, LY9, LYAR, LYL1, LYPD2, LYPD6, LYPD6B, LYPLA1, LYSMD4, LYZL6, LZTR1, LZTS1, LZTS2, LZTS3, MACF1, MACO1, MACROD2, MACROH2A2, MAD1L1, MAD2L2, MADD, MAFG-AS1, MAFK,
MAG, MAGEA4, MAGEA5P, MAGEB1, MAGEB2, MAGEB4, MAGEB6, MAGED4, MAGED4B, MAGEL2, MAGI1, MAGOH, MAGOHB, MAL, MALT1, MAMLD1, MAN2A2, MAP1A, MAP1B, MAP2K2, MAP2K3, MAP2K4, MAP3K1, MAP3K19, MAP3K4,
MAP3K5, MAP3K6, MAP3K9, MAP4K4, MAP6, MAP7D2, MAPK11, MAPK12, MAPK15, MAPK3, MAPK8IP1, MAPKAP1, MAPKAPK3, MAPKBP1, MAPT, MAPT-IT1, MARCHF3, MARCHF5, MARCHF6, MARCHF9, MARCKS, MARK1, MARK2, MARK2P9, MARS1,
MARVELD3, MASP1, MAST2, MAST4, MATCAP1, MATCAP2, MATN1-AS1, MATR3, MAU2, MAX, MB, MBD1, MBD2, MBD5, MBLAC1, MBNL2, MBOAT1, MBOAT2, MBOAT7, MBP, MBTPS2, MCCC1, MCF2L, MCF2L2, MCM2,
MCM3, MCM5, MCOLN1, MCRIP2, MCTP1, MCTP2, MDC1, MEA1, MECOM, MED10, MED12, MED12L, MED15, MED19, MED24, MED27, MED29, MEF2B, MEG3, MEGF9, MEI1, MEIS3, MELTF, MEPE, MERTK,
MESD, MEST, METAP1D, METAP2, METRN, METRNL, METTL1, METTL26, METTL3, METTL9, MFAP2, MFAP3, MFGE8, MFNG, MFRP, MFSD12, MFSD8, MGAT5B, MGC12916, MGC20647, MGC27382, MGC39545, MGLL, MGME1, MGRN1,
MGST1, MGST3, MIA3, MIAT, MIB1, MIB2, MICAL1, MICAL2, MICAL3, MID1, MIEN1, MIER3, MIG7, MIMT1, MINAR2, MINDY4, MINK1, MIOS, MIPEP, MIR1-1, MIR1-1HG, MIR100, MIR1178, MIR1185-1, MIR1203,
MIR1207, MIR1208, MIR1224, MIR1226, MIR1228, MIR1231, MIR1237, MIR1238, MIR124-1HG, MIR124-3, MIR1244-2, MIR1249, MIR1250, MIR1252, MIR1253, MIR1260A, MIR1260B, MIR1272, MIR1275, MIR128-2, MIR1281, MIR1288, MIR129-1, MIR129-2, MIR1301,
MIR130A, MIR130B, MIR132, MIR1322, MIR133A1, MIR135A1, MIR135A2, MIR138-1, MIR138-2, MIR139, MIR140, MIR146B, MIR1471, MIR153-2, MIR155HG, MIR182, MIR1911, MIR196A2, MIR1976, MIR199A1, MIR206, MIR208A, MIR208B, MIR210, MIR2116

Set: AP-2rep
Kruppel-like factor 12. Activator protein-2 alpha (AP-2 alpha) is a developmentally-regulated transcription factor and important regulator of gene expression during vertebrate development and carcinogenesis. The protein encoded by this gene is a member of the Kruppel-like zinc finger protein family and can repress expression of the AP-2 alpha gene by binding to a specific site in the AP-2 alpha gene promoter. Repression by the encoded protein requires binding with a corepressor, CtBP1. Two transcript variants encoding different isoforms have been found for this gene. [provided by RefSeq, Jul 2008] (NCBI Entrez Gene Database, 11278)
